Disease: hereditary spastic paraplegia 77
Species: Drosophila melanogaster
Database: Alliance of Genome Resources disease annotations
Description: A hereditary spastic paraplegia that has material basis in mutation in the FARS2 gene on chromosome 6p25.
Identifier: DOID:0110822
Synonyms: autosomal recessive spastic paraplegia 77; SPG77
Parent terms: is a autosomal recessive disease; is a hereditary spastic paraplegia
Evidence codes: IEA electronic annotation

Associated genes (1):
- PheRS-m (Phenylalanyl-tRNA synthetase, mitochondrial): implicated, CEA (PheRS-m<D127Y>) PMID:36205831; CEA (PheRS-m<C19X>) PMID:36205831 | implicated via orthology, IEA based on FARS2 (Hsa)
